# phentolamine

Organism: Homo sapiens
Source: DSigDB
Evidence: ChEMBL activity

Targets (3):
- ADRA2A (adrenoceptor alpha 2A)
- CYP2C19 (cytochrome P450 family 2 subfamily C member 19): AC50 25118.9 nM
- CYP2D6 (cytochrome P450 family 2 subfamily D member 6 (gene/pseudogene)): AC50 794.33 nM; AC50 1122.02 nM; Potency 794.3 nM
